# negative regulation of pre-miRNA processing

Organism: Xenopus laevis
Source: Gene Ontology annotations
Aspect: biological process
Evidence codes: ISS sequence or structural similarity

Any process that stops, prevents or reduces the frequency, rate or extent of pre-microRNA processing.

Genes annotated directly (1):
- bcdin3d.L (BCDIN3 domain containing RNA methyltransfease L homeolog): acts upstream of or within, ISS

Identifier: GO:2000632
Synonyms: negative regulation of miRNA maturation; negative regulation of pre-microRNA processing
Parent terms: is a negative regulation of miRNA processing; is a regulation of pre-miRNA processing
Regulates: negatively regulates pre-miRNA processing
